NPTX1
Homo sapiens, miEAA, miRTarBase mature

microRNAs (69):
hsa-miR-6750-5p, hsa-miR-4768-5p, hsa-miR-7159-5p, hsa-miR-6822-5p, hsa-miR-148b-3p, hsa-miR-6832-3p, hsa-miR-496, hsa-miR-301b-3p, hsa-miR-623, hsa-miR-4753-3p, hsa-miR-4795-3p, hsa-miR-506-5p, hsa-miR-3666, hsa-miR-27a-5p, hsa-miR-204-5p, hsa-miR-3119, hsa-miR-301a-3p, hsa-miR-148a-3p, hsa-miR-6809-3p, hsa-miR-6885-3p, hsa-miR-6873-5p, hsa-miR-211-5p, hsa-miR-149-5p, hsa-miR-421, hsa-miR-152-3p,
hsa-miR-642b-5p, hsa-miR-1252-3p, hsa-miR-4674, hsa-miR-4696, hsa-miR-210-3p, hsa-miR-4295, hsa-miR-505-3p, hsa-miR-126-5p, hsa-miR-3145-5p, hsa-miR-5006-3p, hsa-miR-1587, hsa-miR-4755-5p, hsa-let-7a-5p, hsa-miR-4524a-3p, hsa-miR-3620-5p, hsa-miR-760, hsa-miR-5003-5p, hsa-miR-4276, hsa-miR-6833-3p, hsa-miR-892c-5p, hsa-miR-182-5p, hsa-miR-6515-3p, hsa-miR-454-3p, hsa-miR-4719, hsa-miR-1271-5p,
hsa-miR-10b-5p, hsa-miR-130b-3p, hsa-miR-7853-5p, hsa-miR-615-3p, hsa-miR-5589-3p, hsa-miR-5580-5p, hsa-miR-129-5p, hsa-miR-3140-3p, hsa-miR-1305, hsa-miR-1236-3p, hsa-miR-10a-5p, hsa-let-7c-5p, hsa-miR-130a-3p, hsa-miR-4470, hsa-miR-96-5p, hsa-miR-5695, hsa-miR-676-5p, hsa-miR-105-5p, hsa-miR-8485
